respiratory chain complex IV
Sus scrofa, Gene Ontology annotations

A part of the respiratory chain, containing the 13 polypeptide subunits of cytochrome c oxidase, including cytochrome a and cytochrome a3. Catalyzes the oxidation of reduced cytochrome c by dioxygen (O2).

Identifier: GO:0045277
Synonyms: cytochrome c oxidase complex
Parent terms: is a cytochrome complex; is a respiratory chain complex; is a transmembrane transporter complex; is a oxidoreductase complex
Aspect: cellular component
Evidence codes: IBA biological aspect of ancestor; IEA electronic annotation; ISS sequence or structural similarity

Genes annotated directly (8):
- COX6A1 (cytochrome c oxidase subunit 6A1): part of, IBA; IEA
- COX6A2 (cytochrome c oxidase subunit 6A2): part of, IBA; IEA
- COXFA4 (cytochrome c oxidase associated subunit FA4): part of, IBA
- COX7B2 (cytochrome c oxidase subunit 7B2): part of, IBA
- COX1 (cytochrome c oxidase subunit I): part of, IEA; ISS; IBA
- COX3 (cytochrome c oxidase subunit III): part of, ISS; IEA
- COX7B (cytochrome c oxidase subunit 7B): part of, IBA; IEA
- COX2 (cytochrome c oxidase subunit II): part of, ISS; IBA

Genes annotated directly: part of, IEA; IBA (11):
- A0A287AX33
- COX4I1 (cytochrome c oxidase subunit 4I1)
- COX4I2 (cytochrome c oxidase subunit 4I2)
- COX5A (cytochrome c oxidase subunit 5A)
- COX5B (cytochrome c oxidase subunit 5B)
- COX6B1 (cytochrome c oxidase subunit 6B1)
- COX7C (cytochrome c oxidase subunit 7C)
- COX8A (cytochrome c oxidase subunit 8A)
- COX8C (cytochrome c oxidase subunit 8C)
- I3L7G3
- LOC100519366 (cytochrome c oxidase subunit 6B1 pseudogene)

Genes annotated directly: part of, IEA (8):
- A0A8W4F9M6
- A0A8W4FAU4
- A0A8W4FJH2
- COX6B2 (cytochrome c oxidase subunit 6B2)
- COX6C (cytochrome c oxidase subunit 6C)
- COX7A1 (cytochrome c oxidase subunit 7A1)
- COX7A2L (cytochrome c oxidase subunit 7A2 like)
- COX8B (cytochrome c oxidase subunit 8B)
